leukoencephalopathy with vanishing white matter 4
Homo sapiens, Rat Genome Database disease ontology annotations

A leukoencephalopathy with vanishing white matter that has material basis in compound heterozygous mutation in the EIF2B4 gene on chromosome 2p23.

Identifier: DOID:0070371
Synonyms: EIF2B4-RELATED CONDITION; leukoencephalopathy with vanishing white matter 4, with or without ovarian failure; VWM4
Parent terms: is a leukoencephalopathy with vanishing white matter
Evidence codes: IAGP association of genotype and phenotype

Genes annotated directly (1):
- EIF2B4 (eukaryotic translation initiation factor 2B subunit delta): IAGP from ClinVar; IAGP from OMIM; IAGP from ClinVar PMID:15054402; 2 more
